# hereditary spastic paraplegia 53

Organism: Rattus norvegicus
Source: Rat Genome Database disease ontology annotations
Evidence codes: ISO sequence orthology

A hereditary spastic paraplegia that has material basis in mutation in the VPS37A gene on chromosome 8p22.

Genes annotated directly (1):
- Vps37a (VPS37A subunit of ESCRT-I): ISO from OMIM; ISO from ClinVar PMID:16199547

Identifier: DOID:0110805
Synonyms: autosomal recessive spastic paraplegia 53; autosomal recessive spastic paraplegia type 53; SPG53
Parent terms: is a autosomal recessive disease; is a hereditary spastic paraplegia
